protein-N-terminal-glutamate acetyltransferase activity
Candida parapsilosis CDC317, Gene Ontology annotations

Catalysis of the reaction: acetyl-CoA + N-terminal L-glutamate in peptide = CoA + N-acetyl-L-glutamate-peptide.

Identifier: GO:1990190
Synonyms: peptide-glutamate-alpha-N-acetyltransferase activity; protein-N-terminal-glutamate-alpha-N-acetyltransferase activity
Parent terms: is a protein-N-terminal amino-acid acetyltransferase activity
Aspect: molecular function
Evidence codes: IEA electronic annotation

Genes annotated directly (1):
- CPAR2_200440 (peptide alpha-N-acetyltransferase complex A subunit): enables, IEA
